Set: medial pretectal nucleus
Species: Mus musculus
Database: Enrichr library Allen Brain Atlas
Set type: genes expressed above or below the brain average in a brain structure
Resource: http://www.brain-map.org/

Up-regulated or higher (301):
Abca13, Abcc4, Acmsd, Adamts15, Adgrf5, Adh4, Agxt2, Ak4, Aknad1, Aldh1a1, Aldoc, Amhr2, Amn1, Ankrd1, Ankrd23, Axin2, Banf2, Bcar3, Bdh2, Bpifa3, C10ORF107, C11ORF88, C12ORF65, C15ORF26, C1ORF189,
C1ORF192, C1qb, C21ORF2, C21ORF62, C2ORF61, C2ORF81, C9ORF117, C9ORF40, C9ORF9, Ca3, Ccdc180, Ccin, Ccl24, Ccl25, Ccr2, Cdc25c, Cdhr4, Cfh, Cga, Chchd4, Chrna3, Clca1, Clec12a, Clec1a, Clec4a2,
Cnmd, Col15a1, Col4a3, Col8a1, Colec10, Cr1l, Crebzf, Crx, Crybg3, Cspp1, Csrp2, CXORF23, CXORF66, Cyp1a1, CYP4F22, Dab2, Dbx1, Dlgap5, Dnai3, Dnajc3, Dnajc5g, Dpp4, Drd3, Dsg4, Dusp23,
Dydc1, Edn1, Efhc1, Elmo3, Elovl7, Enkur, F2r, Fam169a, Fcgrt, Fhad1, Fxyd3, Fzd6, Gc, Gdf5, Ghrh, Gja4, Glt8d1, Gnat2, Gp1bb, Gpr141, Gpr179, Gpr55, Gpr75, Gprc5a, Grin2d,
Grin3a, Gys2, Hgd, Hipk1, Hp, Htr4, Icam1, Id1, Ifitm3, Ift122, Il13ra2, Il20, Il4i1, Inhbe, Inmt, Insl6, Iqub, Irf7, Itga1, Itga4, Kcnh2, Kcnh8, Kif9, Kiss1, Klhl8,
Klrb1, Kremen1, Krtdap, Lctl, Lefty2, Lgi4, Lman1l, LOC730159, Loxl2, Lpar5, Lpxn, Lrrc18, Lrrc46, Lsg1, Mall, Marchf1, Mdh1b, Meig1, Meox2, Mfsd1, MGC50722, Mif4gd, Mrgprd, Ms4a8a, Msl3,
Msx1, Mtnr1b, Mtus2, Myo1h, Mzt1, Nadk, Nfkb2, Ninj2, Nlrc5, Nos2, Nptx2, Nr0b1, Nrn1l, Ntsr2, Obi1, Odad2, Oplah, Or11h6, Id3, Or56a4, Or6n1, OR8H1, Osr2, Otx2, Ovch2,
P2ry6, Pax3, Pcdhb5, Pcdhgb7, Pcgf5, Pde6c, Pdgfc, Pigh, Pkd2l2, Pkib, Plau, Plek, Plekhb1, Plpp2, Pnma5, Pole2, Pot1a, Ppm1n, Ppwd1, Prdx6, Prps2, Prss35, Prss45, Ptchd3, Ptpdc1,
Pygl, Rac2, Rarres2, Rassf1, Rbp3, REG1B, Rest, Rfx6, Rfx7, Rhbg, Riiad1, Ripk4, Rln3, Rpl27, Rsad2, Rsph14, Rwdd3, Rxfp2, Samd11, Saxo6, Scgn, Scrt2, Sebox, Serp1, Serpinb12,
Serpinf2, Slc10a2, Slc15a4, Slc16a3, Slc17a4, Slc24a1, Slc25a29, Slc25a41, Slc25a42, Slc25a43, Slc2a9, Slc39a11, Slc67a1, Slc6a12, Slc6a18, Slc7a11, SLCO1B3, Spaca7, Spag8, Spdef, Spef2, Spink1, Spopl, St8sia6, Stk32b,
Sulf1, Syk, Taar5, Tacr2, Tbc1d25, Tbx22, Tcf7l2, Tdrd1, Tekt3, Tex11, Tgif2lx1, Tlcd2, Tlr9, Tm4sf1, Tmc7, Tmed1, Tmem107, Tmem160, Tmem167, Tmem54, Tmem67, Tmtc4, Tnfrsf14, Tnfsf8, Tph1,
Trim55, Trim8, Tst, Ttc16, Ttc29, TTC30A, Ttll9, Ubqln2, Ubqlnl, Ugt2a1, Ulk4, Unc13d, Ush2a, Usp53, Vrk2, Wwtr1, Ybey, Zbbx, Zfp467, Zfp689, Zfp92, Zkscan17, Zmynd10, ZNF226, ZNF384,
ZNF804B

Down-regulated or lower (300):
Abca6, Abca8b, Abcc1, Abhd2, Acads, Acadvl, Adam2, Agrp, Akap3, Akap6, Alpk2, AMELY, Ankrd16, Ankrd35, Ankrd49, Anks6, Ap3s1, Ap4b1, Aplf, Apom, Areg, Arfip1, Arhgef18, Arhgef2, Arhgef9,
Aspdh, Atp6v1g3, Atpaf1, B3gnt8, Bax, Bicdl1, Brd3, Brix1, Brpf3, C14ORF159, C1ORF146, C1ORF68, C1qtnf12, C20ORF24, C2ORF47, C3ORF38, C3ORF62, C4ORF22, C5ORF22, C5ORF47, C7ORF31, C9ORF16, Caln1, Camsap1, Cckar,
CCL21, Cd1d1, Cd302, Cd8b1, Cdc34, Cep290, Cep350, Cldn6, Clip4, Clptm1l, Cndp2, Cntd1, Cpxcr1, Crem, Crispld2, Cry2, Csnk1g2, Csnk2b, Cxcl16, Dach1, Deaf1, Dlx1, Dmrt2, Dpf2, Dus1l,
Dvl2, Entr1, Epc2, Epsti1, Ercc4, Evc2, Evx2, Exosc6, F2, Fam199x, Fat1, Fbf1, Fbxl9, Fgfr1op2, Fkbp8, Flt3l, Fmr1, Fuz, Gabrp, Galk1, Galnt11, Gan, Ggt6, Glis1, Gls,
Gna15, Gnmt, Gpatch3, Grm1, Gsdma, Gstm5, Gtf2f2, Gtf2h2, Hcfc1r1, Hexd, Hnf1b, Hnrnpu, Htr6, Htr7, Htra1, Iapp, Ifit2, Igf2bp3, Il18bp, Il7, Insm1, Iqcc, Isx, Itgb3, Jaml,
Jrk, Kcne5, Kdg4, Kif2c, Kif3a, Kifc1, Klhl24, Klhl29, Klk7, Kmt5c, Krt23, Lcmt1, Lcor, Leo1, Lrriq1, Lsm2, Lsm4, Luc7l, Mapkap1, Marco, Mcee, Mcrs1, Melk, Mep1a, Met,
Metrnl, Mical2, Mrpl12, Mrps12, Mrps18b, Mrps35, Msln, Muc13, Myo1c, Myo5b, Nab2, Nat10, Ncoa2, Negr1, Niban1, Nmrk1, Noazfp, Nr1h3, Nuak1, Nxnl2, Oaz2, Olfml2b, OR11L1, Otol1, Oxtr,
P2rx4, P4ha2, Pak6, Pan3, Papss1, Pcmtd1, Pde10a, Pex5, Phpt1, Phtf1, Pipox, Pitrm1, Pold4, Rbp7, Polr3gl, Ppil3, Ppp1r3c, Ppp1r9b, Ppp2r2a, Prelid3a, Prkci, Procr, Proz, Prph, Prr3,
Psmb2, Psmd9, Ptpn22, Ptprt, Pyroxd1, Qrich1, Rab7b, Rasgef1c, Rc3h1, Rexo2, Rgs3, Riok2, Rnf167, Rnf40, Rnf5, Rnpepl1, Rusc1, S100a5, Saa1, Sbsn, Scn4a, Sdf2l1, Septin1, Sertad1, Sh3bp5l,
Shd, Sirt3, Sirt6, Slamf7, Slc16a14, Slc16a6, Slc28a2, Slc35b4, Slc3a1, Slc4a1ap, Slitrk5, Snrnp27, Snrpb2, Snu13, Sox21, Sptlc1, St6galnac6, Stn1, Tal2, Tbl3, Tbpl1, Tbx15, Tead4, Tent4a, Tfb1m,
Thg1l, Thoc3, Timd4, Timm50, Tle1, Tle6, Tmem139, Tmem218, Tnn, Tpk1, Trappc1, Trib2, Trim39, Trim54, Trmt5, Tssc4, Ttc23, Txlna, Txnl4a, Ube2q1, Ube3b, UGT2B10, Unc119b, Usp13, Usp15,
Usp26, Usp32, Utp6, Vcpip1, Vps4a, Wars2, Wdr11, Wdr70, Wnt4, Xpa, Xrcc6, Yap1, Yeats2, Yju2b, Zbtb38, Zcchc4, Zfat, Zfp112, Zfp148, Zfp750, Zfr, Zhx2, Zic4, ZNF184, Zyx
